# ovarian serous carcinoma

Organism: Rattus norvegicus
Source: Rat Genome Database disease ontology annotations
Evidence codes: ISO sequence orthology

An ovarian carcinoma that has material basis in the lining of the ovary and produces a serum-like fluid.

Genes annotated directly (7):
- Wt1 (WT1 transcription factor): ISO PMID:19856421
- Arhgef10l (Rho guanine nucleotide exchange factor 10 like): susceptibility, ISO PMID:29979793
- Ccng1 (cyclin G1): severity, ISO PMID:30565428
- Ncam1 (neural cell adhesion molecule 1): disease progression, ISO PMID:25455994
- Pten (phosphatase and tensin homolog): exacerbates, ISO PMID:26166715
- Map2k4 (mitogen activated protein kinase kinase 4): ISO PMID:16627982
- Ehf (ets homologous factor): disease progression, ISO PMID:21855111

Identifier: DOID:0050933
Synonyms: serous carcinoma of ovary
Parent terms: is a ovarian carcinoma
